Organism: Mus musculus
Source: Gene Ontology annotations
Aspect: molecular function
Evidence codes: IBA biological aspect of ancestor; IDA direct assay; IEA electronic annotation; ISO sequence orthology; ISS sequence or structural similarity

Genes annotated directly (3):
- Tkt: enables, IDA PMID:12167708; IDA (part of pentose-phosphate shunt; occurs in cytosol) PMID:5360673; IDA (occurs in cytosol) PMID:5360673; IDA (occurs in cytosol; has output beta-D-fructofuranose 6-phosphate(2-); has output D-glyceraldehyde 3-phosphate(2-)) PMID:5360673; 5 more
- Tktl1 (transketolase-like 1): enables, IEA; ISS; IBA; ISO
- Tktl2 (transketolase-like 2): enables, IEA; IBA

GO term: transketolase activity
Catalysis of the reversible transfer of a 2-carbon ketol group (CH2OH-CO-) from a ketose phosphate donor to an aldose phosphate acceptor.
Identifier: GO:0004802
Parent terms: is a transketolase or transaldolase activity
